Organism: Rattus norvegicus
Source: Rat Genome Database Pathway Ontology annotations
Evidence codes: IDA direct assay; ISO sequence orthology; TAS traceable author statement

Genes annotated directly (4):
- Slc22a2 (solute carrier family 22 member 2): ISO PMID:24278698
- Slc22a4 (solute carrier family 22 member 4): TAS PMID:24278698
- Slc31a1 (solute carrier family 31 member 1): IDA PMID:23123662; ISO PMID:24278698
- Slc47a1 (solute carrier family 47 member 1): ISO PMID:24278698

Pathway: cisplatin response pathway
A pathway triggered by exposure to cisplatin, a widely used and very potent anti-cancer platinum containing drug. It is also the one with the most toxic side effects. Nephorotoxicity and ototoxicity are among the primary toxic side effects.
Identifier: PW:0001510
Parent terms: is a platinum (Pt) containing drug response pathway
